Organism: Homo sapiens
Source: DisGeNET, all sources
Class: Disease or Syndrome

Score below 0.1, mostly text-mined (9):
COPD, DUSP1, ELANE, ELN, LOX, MMP9, SERPINA1, SFTPD, TNFSF13B

Disease: Chronic disease of respiratory system
UMLS: C0264220
